Gene set: Lymph node_CT1_Macrophage
Species: Homo sapiens
Database: Harmonizome dataset HuBMAP ASCT+B Annotations
Link: http://purl.obolibrary.org/obo/CL_0000887
Set type: cell type
Association: gene-cell type associations from curated genetic association studies
Measurement: association by various assays and literature curation

Genes (10):
- ITGAX (integrin subunit alpha X)
- MRC1 (mannose receptor C-type 1)
- CD209 (CD209 molecule)
- CD163 (CD163 molecule)
- CD14 (CD14 molecule)
- CD4 (CD4 molecule)
- CD68 (CD68 molecule)
- SIGLEC1 (sialic acid binding Ig like lectin 1)
- MARCO (macrophage receptor with collagenous structure)
- HLA-DRA (major histocompatibility complex, class II, DR alpha)
